Leukocyte transendothelial migration
Mus musculus, miEAA, KEGG mature

microRNAs (162):
mmu-miR-467f, mmu-miR-344f-3p, mmu-miR-181a-5p, mmu-miR-706, mmu-miR-3086-3p, mmu-miR-362-3p, mmu-miR-3473c, mmu-miR-297b-3p, mmu-miR-466a-3p, mmu-miR-466p-5p, mmu-miR-7a-1-3p, mmu-miR-882, mmu-miR-1896, mmu-miR-466e-3p, mmu-miR-466i-5p, mmu-miR-410-3p, mmu-miR-30e-5p, mmu-miR-7a-2-3p, mmu-miR-133a-3p, mmu-miR-9-5p, mmu-miR-139-5p, mmu-miR-203-3p, mmu-miR-132-3p, mmu-miR-466a-5p, mmu-miR-3964,
mmu-miR-665-3p, mmu-miR-3470b, mmu-miR-27b-3p, mmu-miR-3473a, mmu-miR-466i-3p, mmu-miR-10b-5p, mmu-miR-541-5p, mmu-miR-301b-3p, mmu-miR-3108-5p, mmu-miR-141-3p, mmu-miR-190a-5p, mmu-miR-290a-5p, mmu-miR-207, mmu-miR-434-3p, mmu-miR-546, mmu-miR-185-5p, mmu-miR-466f-3p, mmu-miR-1912-3p, mmu-miR-1941-3p, mmu-miR-19b-3p, mmu-miR-713, mmu-miR-876-5p, mmu-miR-342-3p, mmu-miR-344e-3p, mmu-miR-3968,
mmu-miR-337-3p, mmu-miR-200c-3p, mmu-miR-1b-5p, mmu-miR-210-3p, mmu-miR-103-3p, mmu-miR-1942, mmu-miR-338-5p, mmu-miR-466n-3p, mmu-miR-298-5p, mmu-miR-149-5p, mmu-miR-680, mmu-miR-200a-3p, mmu-miR-21a-5p, mmu-miR-140-5p, mmu-miR-31-5p, mmu-miR-5125, mmu-miR-466b-3p, mmu-miR-344d-3p, mmu-miR-448-3p, mmu-miR-494-3p, mmu-miR-5101, mmu-miR-1195, mmu-miR-17-5p, mmu-miR-155-5p, mmu-miR-1198-5p,
mmu-miR-466p-3p, mmu-miR-3471, mmu-miR-129-2-3p, mmu-miR-466k, mmu-let-7b-5p, mmu-miR-124-3p, mmu-miR-873a-5p, mmu-miR-539-3p, mmu-miR-1192, mmu-miR-292a-5p, mmu-miR-466c-3p, mmu-miR-129-5p, mmu-miR-5100, mmu-miR-369-3p, mmu-miR-362-5p, mmu-miR-195a-5p, mmu-miR-24-3p, mmu-miR-466m-3p, mmu-miR-7a-5p, mmu-miR-339-5p, mmu-miR-343, mmu-let-7e-5p, mmu-miR-15a-5p, mmu-miR-709, mmu-miR-324-3p,
mmu-miR-203-5p, mmu-miR-741-3p, mmu-miR-654-3p, mmu-miR-694, mmu-miR-151-5p, mmu-miR-129-1-3p, mmu-miR-511-3p, mmu-miR-466l-5p, mmu-miR-212-5p, mmu-miR-208a-5p, mmu-miR-690, mmu-miR-1187, mmu-miR-467g, mmu-miR-10a-5p, mmu-miR-329-3p, mmu-miR-3089-5p, mmu-miR-425-5p, mmu-miR-212-3p, mmu-miR-136-5p, mmu-miR-758-3p, mmu-miR-669b-5p, mmu-miR-137-3p, mmu-miR-692, mmu-miR-223-3p, mmu-miR-374b-5p,
mmu-miR-3106-5p, mmu-miR-878-5p, mmu-miR-297a-5p, mmu-miR-5135, mmu-miR-34c-5p, mmu-miR-451a, mmu-miR-320-3p, mmu-miR-374c-5p, mmu-miR-106b-5p, mmu-miR-582-5p, mmu-miR-495-3p, mmu-miR-330-5p, mmu-miR-20a-5p, mmu-miR-200b-3p, mmu-miR-466o-3p, mmu-miR-34a-5p, mmu-miR-126a-3p, mmu-miR-1199-5p, mmu-miR-669m-3p, mmu-miR-204-5p, mmu-miR-150-5p, mmu-miR-804, mmu-miR-148a-3p, mmu-miR-381-3p, mmu-miR-1a-3p,
mmu-miR-1264-3p, mmu-miR-340-5p, mmu-miR-466d-5p, mmu-miR-466l-3p, mmu-miR-34b-5p, mmu-miR-377-3p, mmu-miR-466e-5p, mmu-miR-26a-5p, mmu-miR-3095-5p, mmu-miR-3087-3p, mmu-miR-466d-3p, mmu-miR-669f-3p
